Factor: MAX (MYC associated transcriptional regulator X) (part 6 of 10)
Species: Homo sapiens
Database: GTRD 20.06
Method: at least one ChIP-seq meta-cluster of the factor in the promoter, -1000 to +100 bp from the transcription start site

Bound genes, continued:
TMEM219, GRHL1, RPL31P29, AF241728.1, TENM3, FBXO17, AP000757.2, TMEM120A, NAPEPLD, ENSG00000274167, DNAAF4, SAMD10, SLC26A9, ENSG00000280032, ENSG00000225302, PPIF, DCAF6, WDR45B, ENSG00000279455, MIR212, ENSG00000255236, RRN3P1, NQO2, FANK1, LUC7L3,
RIC8B, AL589843.1, DOP1A, PJA2, PIGO, AADAT, ALDH9A1, LOC105371757, MRPL46, C2orf78, ENSG00000253266, LRRC28, SMARCC2, ENSG00000215296, ENSG00000259863, OTUD1, HNRNPK, TRIP13, DYDC1, FAM151B, SFRP2, ENSG00000231802, ILF3-DT, KCNS1, CLCN5,
TNNT3, POU3F1, UFM1, PLLP, B3GNT7, FRAS1, UBN2, GATM, GPSM2, REEP2, ZXDC, RNU7-25P, AL353803.2, ENSG00000266718, SEMA4C, DENND3-AS1, ENSG00000264300, TMX3, SLC22A15, ENSG00000250762, LINC00898, CLIP4, UGCG, RNF111, MAMDC4,
LAPTM4B, AC027808.2, DIRAS1, JTBP1, ARMCX6, LMNTD2, MDC1, ZNF516-DT, ENSG00000234036, ENSG00000237057, NOS2P3, RUNDC3B, ENSG00000279536, CBR3, AP005262.2, APELA, LINC03224, EPHX1, RN7SL435P, NCBP2, TGS1, GPR37L1, ENSG00000280893, LHFPL3-AS1, GAL3ST3,
SYNPO, APPL1, ERGIC1, AL583722.1, PDE4B, NEFH, GUSB, ENSG00000270330, UBN1, GNAI2, DENND5B-AS1, AC078909.1, PICSAR, MIDEAS, EN2-DT, ENSG00000274265, ENSG00000229782, TMEM191B, ENSG00000258290, AL157392.4, SOCS6, MIR4252, LINC02098, BTNL12P, ACTR10,
AMIGO2, PARP4, AL354892.2, AC090983.1, STAT1, UBA52, ENSG00000270705, RPUSD3, PPIAP68, AP000347.2, AL445645.1, H2BC20P, IK, PAM16, RFX7, ENSG00000280139, RNU5E-4P, TRIM60, PRAG1, CASP6, DYNLT3, MIR4526, ENSG00000259409, ENSG00000277469, HOMEZ,
LGMN, REC8, WHR1, MOB1A, ENSG00000276100, FOXP2, RPL7AP6, CDC45, DHX36, H2AC21, MAP9, LINC01494, ECI2, MOB2, RNU6ATAC11P, SETBP1-DT, LINC02280, AL358072.1, LOC105375743, AC004471.1, PIK3R6, ALMS1, GAGE10, INSYN2B, FAM161A,
ITGBL1, SELENOF, SYNAGE, ANAPC5, ENSG00000283196, STOML2, KCNIP2, CTNNB1, ST6GALNAC6, AL450003.1, ZNF606, IL20RB, RHPN2, ENSG00000253125, ENSG00000125695, MAP7D2, CTSS, RNF5, RIMKLA, UNG, ENSG00000258790, MIR339, PIM2, ADGRD2, AC112907.1,
RASSF3, ENSG00000260371, USP18, PDE6B, ENSG00000263063, LOC100507250, LOC105372424, ENSG00000260622, DVL1, ENSG00000220412, ENSG00000279322, ENSG00000258503, TEX264, STAM2, ENSG00000260328, ENSG00000229786, ENSG00000271215, MFAP3, DNAH3, ENSG00000279093, TMEM47, AC005014.2, AC008164.1, TWSG1, KIF13B,
ENSG00000232057, PANK2, ZNF543, SNCB, SLC31A1, SNAI3, AC090115.1, MIR346, RASA2-IT1, MNDA, ENSG00000224322, AVPI1, DBN1, AKR1A1, ENSG00000206549, ENSG00000264031, AC010105.1, LINC02833, PSMD5, ENSG00000227873, ENSG00000279161, LINC00908, LINC01872, VEGFB, PAK6-AS1,
CFAP58-DT, PLAUR, RNU7-73P, COBLL1, AFMID, TRPM5, ARHGAP26, PRG4, CCP110, AL021878.2, AL356859.1, ENSG00000279619, CRIP2, NDUFAF3, MAP1B, FAM110A, WFDC5, ATG4A, NCBP2AS2, GORASP2, CASP7, SMIM10L1, PSMC1, DARS1, MIR3195,
RNU6-411P, ENSG00000269533, FOXN3, NAA30, AL844908.1, AC008937.1, SATL1, TIE1, LOC105371083, ENSG00000272259, LNCATV, TSFM, ASPNAT, CPSF1, TCHP, ENSG00000280338, AC004241.4, ENSG00000229291, ENSG00000280575, AC127496.5, ENSG00000231856, MIR548X2, TRA2B, ACD, ENSG00000223768,
STAU2-AS1, RBM3, SART1, PTS, ENSG00000278986, MIR4462, MRPS22, USP5, CTNND1, PRKD1, AC104653.2, AL008733.1, ENSG00000261439, MTARC2, AL136181.1, AC135178.4, DDX6, GUSBP1, ZC3HC1, NCAPH, UQCRB, ZNF800, JAM3, DLG4, OAF,
AC010776.2, ENSG00000277599, RNA5SP18, ALG3, HLCS, UNKL-AS1, RNFT1, TOLLIP-DT, LRIG1, UHRF2, PFDN5, AL021393.1, KLHL3, MAT2A, F2, SLC2A11, DBNL, PRKCZ-DT, RUBCNL, GBF1, DMAC1, AC092800.1, CAT, CDHR2, PIMREG,
ENSG00000242849, AC004263.1, ENSG00000272694, RPS19, AQP3, STK31, ENSG00000278969, PVALEF, RNF8, LOC124905092, PRKCZ-AS1, AL354836.1, TCAIM, FAM111A-DT, POLR3B, SOAT1, ZFAND3, PHF21B, GPR68, BNC2, PNO1, ATP1A1, ANKHD1, SYT14, GPR137,
AC120114.2, ZNF674-AS1, SRSF3, PTENP1-AS, MIR615, MAVS, RNA5SP146, PACS1, ENSG00000237352, SLC29A4, CHST8, JPH2, AL033381.2, AC055811.1, JMJD1C, NDUFB2, SRSF9, DOCK8, PELO, TGM2, DOT1L, GVQW3, HOXB9, AC105415.1, ENSG00000205682,
LOC105372988, AFAP1-AS1, CT69, YAP1P3, ENSG00000236156, ZNF202, CAMK1D, ENSG00000256742, EFCAB6, ZSCAN20, ONECUT2, ACOX1, AC004908.2, ZKSCAN3, AHR, ZNF410, OLFM2, PNMA2, FZD7, AC103591.3, RNA5SP323, LINC01605, C11orf24, CHILL1, RNU4ATAC,
CFL1P1, AC008825.1, ZFAND2A-DT, SMUG1, SLC7A7, SCN3B, BCLAF1, PTCH2, WDR77, MIR6790, HIGD2A, ENSG00000273179, STXBP5L, ENSG00000238221, KRT19P2, TMEM39B, DDX31, SCN1A, SLC4A7, ENSG00000254692, ERICH5, ATP10B, TAF13, CCL3, ENSG00000232487,
NAA60, LINC01511, SRP9, ABCA10, PRIM1, ATF6, SLC10A4, PDXP, ENSG00000279320, PBX2, CFB, ENSG00000279602, ENSG00000253875, UNC13D, ULK4, PCCB, AC116913.1, ZNF765, C9orf163, SDHAP4, RAP2B, TFDP2, TRABD, AC003965.2, ENSG00000264545,
ENSG00000269388, MZF1, AL135960.1, ANKRD28, THEMIS2, RPL34-DT, BCL7B, SLC7A1, PELATON, SOBP, APPL2, CCSER2, QPCTL, ABCC13, SLC22A5, SCN4B, ST7-AS1, SEC16A, HPSE, RER1, CDKN2D, ADAMTS12, UFD1, EPHA4, HBS1L,
TMEM128, NACC2, GLTC1, APEX1, NAMPT, TRAF3, ENSG00000266256, PRP4K, PGF, ENSG00000276229, ENSG00000257303, MRPL33, AC027644.3, MEGF11, MGA, AC005921.2, MIR587, RASEF, AC127522.1, NDUFA13, EBNA1BP2, IER2, AL122125.1, SEPTIN7-DT, BRSK1,
TNFRSF9, ZNF408, OSBPL5, OSBPL6, MOGAT3, RGPD8, ZPBP, ENSG00000165121, C6orf52, ENSG00000276141, HCG25, HNRNPDL, ENSG00000157306, SHOC1, POLN, AC026770.1, TENT5C, ENSG00000257847, ENSG00000258924, CTTNBP2, ATP5PO, SLC16A5, ARNT2-AS3, ZNF442, FAM135A-AS1,
NCCRP1, USP10, ENSG00000226507, SMAD3, DBNDD1, ENSG00000223716, ZNF354B, ATIC, CFAP410, AC008443.3, MIEF1, RNU7-195P, ELP3, ALDH1A1, SRD5A3, PTCH1, DYNC2H1, AC090510.3, CFAP95, SEMA3G, PSMA3, TXLNB, RIPOR3, FAAH2, SLC6A15,
MS4A6E, ESRRA, RPL17P1, NCR3LG1, POU6F2, LINC01391, AL591030.1, TXNRD1, MIR1224, AP003096.1, RASIP1, AL139237.1, TPM3, GNG12, ODAM, LOC100996437, ENSG00000223745, CASC3, RHBDD1, FKRP, DNAJC4, WNT5B, MXD4, PFKP-DT, LOC105370532,
LINC02731, CAPS, ENSG00000265794, ASCC1, AP003068.1, DIS3L-AS1, MIR4289, ATXN2-AS, CSF2RA, AC006581.1, DGAT1, DAP, ENSG00000258711, ZNF483, TRAF1, ENSG00000282996, TMEM132A, ENSG00000273433, DNM1L, GALNT2, SLC39A2, TNS3, ADGRF1, SMAD9, AC009063.1,
WDR86-AS1, CYP2C18, GTF3C5, AC090527.3, AL031733.2, PIK3CA-DT, FAM131C2P, ENSG00000228327, SLC25A18, RTBDN-AS1, HSF4, FERMT2, C14orf180, TTYH3, LHFPL5, AP001476.1, PEBP4, KBTBD12, IL18BP, TUBGCP3, PRR14L, AC021678.2, ENSG00000247317, TPD52, RGN,
IPO13, MT-TS2, ARHGEF19, TRMT9B, ADGRG3, ENSG00000250921, ENSG00000115239, ALG8, CCDC88C-DT, ENSG00000267778, RSBN1L, AL157762.1, ENSG00000270516, LINC00862, ENSG00000282870, PRDX3, C2CD4B, SDHAP1, NECAB1, ENSG00000170919, MAGT1, HCG27, VBP1, NEURL1, DAZAP2,
TRAK1, ENSG00000229988, DNASE1L3, MOK, DDX59-AS1, SUSD4, RAB39B, BX640514.1, GATA6-AS1, SH3GL1, ZNF630, LAMC1, PRMT1, ACAP3, JMJD4, ENSG00000273512, AC134772.1, GUSBP11, ZNF317, LARP4B, ENSG00000277465, ENSG00000258674, LYNX1, RASA3, SCD5,
VWA5B2, VEZT, KCTD21-AS1, SNRPD3, ENSG00000258539, HAUS8, BCDIN3D, DNM1P46, MICU3, RAMAC, NLRC4, C2orf92, ENSG00000174403, RNU6-1105P, RMP64, MIR3161, LOC101928881, CXCL5, RPL17, ENSG00000281676, ACTR3, PPIAP30, AR, MIR4505, Z93930.2,
SENCR, STK25, ACAP2, AL662844.4, DNAJC19, GDF5, AL157413.1, AL596094.1, ITGAM, CALML6, WNT2B, SCAT8, AKR1C8, ENSG00000240002, PLSCR2, BOD1, GON4L, UGDH-AS1, AC040977.1, PTPRVP, FNIP2, DUSP22, TMEM164, EXOC3, TRO,
CRACR2B, AL158196.1, ZNF460-AS1, PEAK1, CRNKL1, GPATCH2, PNN-AS1, OR10AE3P, ENSG00000227799, LINC01686, LINC00839, AC027243.2, ZFP69, BLOC1S6, KLHL32, HGS, AC026369.2, NPB, MIS18BP1, AL137779.1, TMPO, ENSG00000236822, AC120498.9, ENSG00000235361, SLC25A12,
AL451007.2, F11-AS1, BUB1B, DZANK1, SYT8, RN7SL738P, PEF1, MIR4638, RNF216, OSGEP, TP53INP2, ENSG00000275163, ENSG00000156273, MLIP-IT1, DHX37, ZNF281, NR2E1, AC099063.1, HBZ, DNM1P17, RECQL4, FITM2, MIR6515, CFAP69, THAP8,
RBM25, LRRC9, AC090572.3, AIRIM, DUT-AS1, MIR4530, CISD2, AL391421.1, CXCL16, DNAJB5-DT, KHDRBS1, SMG5, MIR7977, KCNQ1, NSD1, CBFA2T3, ZNF430, ENSG00000249176, ZNF217, MIR4659B, PRDM6-AS1, LOC124906346, ENSG00000280138, AL357552.2, HARBI1,
PLA2G2F, MTND5P30, PTPRK, ENSG00000268230, LINC01878, HEG1, ENSG00000259115, CXCL3, AC069234.1, EIF2S2, FENDRR, PHLPP1, STX1B, AFDN, LINC02864, AKAP8, LOC122455340, CSNK2B, AC007601.2, SRGAP3-AS2, AC015845.2, LINC01016, KCNK15, ENSG00000268750, AC005759.1,
SMG9, AC093627.3, TRIO, MGST2, FANCA, ENSG00000281880, ZNF239, ERAS, ENSG00000241228, ZBTB7A, SLC19A2, LOC105369515, B3GNT3, KRR1, SYNPO2L-AS1, ENSG00000254240, C9orf85, CHN2, KBTBD3, AKR1C4, ARHGEF7, PRODHLP, AC020558.2, SMIM22, FARS2-AS2,
USF3, NRBP1, ENSG00000224208, PTPRD, MARCKS, ENSG00000241907, ENSG00000225745, TRIP10, STEAP3, ENSG00000226595, LOC100128770, C1QTNF1, CYP2C8, AUP1, WNT11, NT5M, FAM20B, AC012645.4, ENSG00000283141, ACSS1, ENSG00000236936, AC027088.2, HEPH, STT3A-AS1, ZNF808,
ENSG00000229409, LINC00616, IL6RP1, LINC02024, BAIAP2L2, PTPN22, WDR20, ANXA5, ENSG00000261553, RPS17, HOXD1, CDIN1, SH3BP4, IKZF5, GDF6, PRRT2, CCT4, SNORD2, RNA5SP97, KCNMA1-AS2, AC127496.6, FAM178B, FGD6, ENSG00000254170, RNF220,
TTC21B, SNAP25-AS1, ENSG00000256164, ISY1, CEP164P1, CGNL1, MTA3, LOC100420083, AC106874.1, ENSG00000231397, ZFP82, MIR1203, SMIM45, TMED2, GLIS2-AS1, LINC01133, AC104564.4, NEUROD4, ENSG00000275406, ENSG00000279901, ENSG00000253669, AC133634.1, PGBD4, ENSG00000250222, AC096649.1,
NT5C1A, SEC31A, MMACHC, MEGF6, SULT4A1, KLF13, ZNF57, GAL3ST2, PDX1, ATG2B, FZD9, ZNF772, ENSG00000236411, FAM50B, UNC13B, LINC02097, AC091962.1, AC024075.1, LINC00933, JRK, SYPL1, AC233992.1, RPL36AP41, EPN3, GOLGA2,
ITPR1, LOC100506235, SCG5, NASP, FXR1, LOC117779438, LOC105375589, ENSG00000278963, GPR155, AL163974.1, TMEM91, TMEM253, MRTFB, CDC40, TTK, PRKRIP1, ERRFI1, RWDD4, VKORC1, INHBC, ENSG00000258655, SLC35F6, HAS1, TWIST1, RPS20P29,
ITGA10, TLE4, PIGL, TAF6L, ETNPPL, FABP1, RAP2C, TPRG1, AC021739.5, ENSG00000258851, LRRC7, ENSG00000280151, MAP7-AS1, AL365356.4, RCAN2, ZNF432, CLNS1A, CAPSL-DT, PPP1R14B, APOC2, AC007527.2, MMP23B, AC017083.2, ICAM4-AS1, FABP5,
FYTTD1, RNU6-925P, FAM229A, GLIDR, ISL1-DT, AC022903.1, SEPTIN12, AC007001.1, ENSG00000279876, ZNF706, ENSG00000239911, GPR12, ENSG00000255916, HK3, SLC2A1, RNU6-1327P, AC058791.1, ENSG00000279673, SLC18A2-AS1, ENSG00000248290, CASC9, FAM90A1, CASC18, ANXA1, INSC,
POLD1, AC147067.1, IL6R, AL136361.1, TACR1-AS1, ENSG00000279523, AL390866.1, SF1, RBP7, BBS7, PSMD7, TBX2, ENSG00000224786, C6orf141, LMF1, ZNF512, STK36, ENSG00000250362, HERC3, MRPL41, RESF1, AP002478.2, LINC00504, RCOR3, PITX1-AS1,
STK33, ENSG00000268049, ENSG00000250339, KCNK5, COL5A2, FCGR2A, NCS1, AC127496.4, PRKAR2A, CISD3, RFESD, ITGAX, DUS2, BX927359.1, RN7SL693P, AC018442.2, USP16, GTF2B, ENSG00000254780, LOC112268411, ENSG00000277112, KLLN, IGHV3-23, PIK3C2A, ASXL2,
MSANTD2, ENSG00000258675, AL121988.1, ENSG00000256566, RHOBTB2-AS1, OCIAD2, U2AF2, DNAH7, ENSG00000211673, AC087190.2, ENSG00000258186, RPS26P59, FARP2, CT55, ENSG00000271180, ENSG00000270332, AC092431.1, SDE2, AL133410.1, HBP1, TRUB1, ANKRD1, ZNF823, C10orf95-AS1, IGHJ4,
MANEA, ENSG00000204872, AL157813.1, ENSG00000269473, AC004691.1, ZNF665, FOXE1, CRYGC, TRPC6P3, EPS15L1, NFIA, HMGCR, UBXN2A, SLC8A2, ENSG00000235262, STAT5A, ULBP1, CABP1-DT, AL049612.1, CDC25B, MAPK4, RN7SL187P, GDI2, AL592430.2, AC027279.2,
PPT2-EGFL8, AL513320.1, FNDC3A, CCDC68, STX8, WTAP, GRN, EPB41, ENSG00000246448, YWHAH-AS1, AC079171.1, CMTR1, NUTM2B-AS1, BCAN-AS2, MROCKI, GJB1, ENSG00000274310, DKKL1, PHRF1, TSPYL1, ENSG00000226644, FBXL8, NANOS1, ENSG00000275674, DIAPH1,
LINC01485, L3HYPDH, DYRK3-AS1, CRYZL2P-SEC16B, NSMCE4A, MAFG, TELO2, ZBTB38, CCER1, ZNF563, IGBP1, FAM240B, AP000350.6, DYNLT2, RPL13, COQ10A, NUDT8, DLGAP5, SMIM12, TMC5, LOC124904642, NRP2, AP001107.3, LOC100533852, AC093911.1,
IL16, C11orf68, HEY2, PIK3CG, LOC105369187, R3HDM1, HMBOX1, XPO7, PYM1, CSGALNACT1-AS1, IFFO2, CRTAP, LOC124902439, POLE2, EPHB2, CHRM1, RPL13AP11, RNF168, KILH, SNORA74B, RAMP2-AS1, DNAJC10, ENSG00000272459, PARD6G-AS1, AC093010.2,
MYORG, HEXIM2-AS2, LOC124904975, DDX43, CSNK2A2, ANKRD34A, FOXC1, PKD1, TENT5A, RNU6-16P, RNF103-CHMP3, GAS2, MYCL-AS1, MIR4755, PPWD1, RAD50, RN7SL863P, SNX19, GRAMD1A, DHDDS, AC084018.2, RECK, HK1, RNU4-25P, AC020978.4,
LINC02044, CEP15, AC026401.1, ENSG00000279601, TRAV41, ENSG00000250264, TDRD1, KIF1C, ZMIZ2, RXRA, FARS2-AS1, SNORD54, ARFGEF1-DT, AP002433.1, TYMS, RNGTT, CA13, IRAK1BP1, AC116609.2, HDAC10, BTBD7, NIT1, GSEC, NDFIP2, APOL2,
PARD3B, HES6, MAN1C1, IL1R2, AC124944.1, ENSG00000245385, BX322234.2, TPGS1, LINC01549, MMRN2, FAM110C, ZNF524, PAN2, TRPC4AP, SP8, SEPHS1, ZNF780A, LOC124903852, ENSG00000253924, ZNF546, H2BC11, ENSG00000267332, ASPN, DMP1-AS1, CABP4,
TP53I11, MIR199A2, SLC35H1, E2F7, RN7SL45P, MAP3K9, RBMS3-AS2, TSHZ3, SFXN3, HDDC2, RN7SL214P, ENSG00000215464, TBKBP1, GTF2H5, ENSG00000267036, MIR190B, AMN, AC018521.2, PDK1, LBX2, BICC1, VWA1, PRF1, AHCYL2, CSTF2T,
SOWAHA, SPN, TTC33, LIAT1, ZNF71, UPP2, GPC4, ENSG00000283228, TPST2, ENSG00000225969, AC106037.3, GLMP, ENSG00000187812, RARB, IGFLR1, ZDBF2, AP5B1, TEDC2, RTN4R, ENSG00000264058, ODAD4, PITPNA-AS1, SCAMP5, NPC1, BCYRN1,
HIPK2, SETD2, JRKL, MSR1, AP006287.2, ENSG00000242953, LINC01826, ZNF778-DT, WWC2-AS1, KIAA1755, AC009806.1, LINC02453, MUSK, EVA1A-AS, ZNF174, SLF2, ENSG00000233021, SIX3-AS1, AL356441.1, RNA5S13, ENSG00000230521, TOM1L1, CRBN, SERPINB1, TOGARAM1,
BROX, MEF2A, VAV2, COX16, AC008121.2, RANBP3L, LOC124900637, ENSG00000249846, PARP11, AC018730.1, APTR, CD8B, PALM, OCLN, TLX1, HEIH, TRHDE, GNAT2, RNA5SP440, MAPK9-DT, MAPK15, SGMS1, IL13RA2, MIR4297, NOL4L,
AC118658.1, PWWP2A, AC018685.1, ENSG00000254427, DCC, ENSG00000258018, CYP4F36P, TRDMT1, ENSG00000246575, DLX2-DT, ENSG00000259059, CR936218.1, H3P20, TRAP1, AKR7A2, DRC4, RAB11FIP1, PFDN6, MASCRNA, ENSG00000227803, GPHRB, APCDD1, MAMDC2-AS1, AC026991.1, GADD45A,
MT1F, TSEN2, PRMT9, AL353732.1, ENSG00000220204, MIR6888, STYX, ENSG00000225209, RPL6P4, LRP6, AC010735.2, CENPI, NDUFS8, PRRC2C, LOC124901506, AC135050.3, PRRX1, CAV2-DT, LOC100420879, ENSG00000251279, PHF8, ENSG00000229358, SEL1L, LOC105274304, PCBP1,
KRT77, AL110292.1, AP004609.1, RHOXF1P2, CTDSP2, MLF2, AL596442.2, LINC00028, AC007495.1, TRIM6, HGD, ENSG00000258829, CPS1, ARHGAP30, LINC01852, ERCC3, TMEM120B, TMEM42, STX18-IT1, ANXA2, LOC102723536, LNCOC1, SORBS1, AC091979.2, FIGN,
TLCD4-RWDD3, LOC100129589, LONP2, CCDC157, POLD3, IL31RA, ANKRD35, LINC02299, DRC5, SHB, AC026803.1, ACSS3, NRDC, AP003354.2, TUBA3FP, PTBP2, MAFB, UBXN2B, AL138899.1, ENSG00000225978, PTGR3, TBX5, MVB12A, ENSG00000180105, ENSG00000228288,
ATP6V1G1P2, ZNF229, LINC01914, TNRC6C, TEX14, ST3GAL2, C22orf46P, HIKESHI, HTATIP2, LINC00937, AL034376.2, RTTN, C3orf36, MEIS2, ENPP7P8, BRS3, TTC19, ENSG00000259459, DNAAF8, ANLN, STX17, QTRT2, AL445183.1, OTUD6A, U7,
GRM2, AC010547.2, ENSG00000224465, AFG3L2, RGCC, AL583722.2, BLACE, MIR3188, NREPP2, ADCY10, ARL5B, ENSG00000231991, TDRD15, FAM174C, PLBD1-AS1, C20orf141, CORO1C, SMIM43, PTCD1, AL360181.1, ENSG00000254812, ANKRD22, ZBTB24, EIF4EBP3, ZBTB16,
NUDT16L1, LOC124900297, ANO8, IGLV3-19, IGF2, SOX1-OT, RNU1-6P, B3GAT3, AL022324.3, AC023051.1, ADGRE5, LOC392787, MIR548H4, EMX2, ENSG00000233509, CDC37L1-DT, TOMM20L, SETMAR, SFPQ, LINC02691, PAX5, CLCA1, UCHL3, MAN2B2, DCAF12,
ENSG00000255663, LRP5L, PPP2R5E, C8A, HMG20A, MYO15B, CDKL1, SLC39A10, CWC22, AL022328.1, LOC105376588, FLNB, AC011491.3, LOC105372244, MON2-AS1, AC090692.1, ENSG00000223799, B3GNT4, C2orf42, PDE6D, VPS4A, LOC100652758, RNU6-1236P, ENSG00000259581, CSTF2,
FOXN2, VIPR2, LINC01484, ENSG00000283586, TBC1D5, AC243829.1, RAET1E-AS1, PHKG1, RNU4-44P, RACGAP1, AC024575.1, LINC01812, ENSG00000269095, SNORC, ENSG00000273782, ENSG00000275386, STC1, FSD2, ZYX, RPL37A-DT, ENSG00000261800, ENSG00000239719, AL161729.2, PPP2R5CP, NHP2,
LOC124900246, BOD1L1, LMAN1L, GGA1, DNAI1, RBSN, RIDA, EVPLL, ENSG00000224467, SNRNP27, AC096577.1, DOCK5, L3MBTL4, NUDT19P5, NUFIP2, GHRL, CREB3, RN7SKP16, SPATA22, HABP4, AL160291.1, TEPSIN, LINC02539, RPP25, LOC105377329,
OR2P1P, ENSG00000205464, TBX3, RARA-AS1, RPP38-DT, ATP13A2, DPYSL2, VCF2, ENSG00000274381, ENSG00000249460, MIR4729, GCKR, PRMT7, CRPP1, FGFR3, POM121C, CLEC12B, ENSG00000233674, LPGAT1-AS1, ICMT-DT, GTF3C2, LOC100420944, PHACTR1, ENSG00000277511, KIF1B,
AUH, NBPF11, PDLIM4, MMUT, RAB30, ENSG00000246627, AC100791.3, AC090948.2, ZDHHC2, ENSG00000257520, ULBP2, ERCC6L2-AS1, ENSG00000231169, PIGY, AC135371.1, AC007029.1, ADAM29, LINC02160, ENSG00000231240, ENSG00000253897, ENSG00000231988, UQCRC2, BNIP2, RPUSD4, AC147651.3,
CNTRL, LINC01518, GLRA2, TMEM132C, MARCHF6, HDHD5, AKTIP, CTNNA3, SNHG15, ENSG00000259918, PHF12, BEX5, ZRSR2, ENSG00000247049, CCT8, YJU2, LENEP, PCDHB10, MFAP2, ENSG00000280168, ITPRIPL1, CERS5, IL12B, NPTX1, MRPL40,
NMNAT2, SEZ6, ENSG00000260650, MYCL, ENSG00000237265, CD151, ENSG00000248652, AC005540.1, MTNAP1, COPG2, RTN4, STAM, KCTD2, ACSF3, ITGB5, TTC7A, MAOA, ENSG00000235151, RPS16P8, AC093074.1, AL162171.1, STX3, AC091231.1, LOC124904613, SHC3,
FHAD1, MAPK8IP3, LINC02210, DNAJC14, CLN6, MIR5687, AL161421.1, HLX-AS1, KIAA0408, NUDT19, AP001432.1, LIN37, MTMR4, WDR76, AF064860.1, SEMA3F-AS1, HOXA3, ENSG00000267268, DPH6, RN7SL38P, CYP51A1, TLR1, NEPRO-AS1, SNORA24, PI4K2B,
AC078852.2, AC008655.2, TRIM45, ENSG00000269961, NRIP3, SYCP2, AC140725.1, TFRC, ENSG00000278862, MIR5695, LINC00970, GPR20, VSIG1, MIR642B, CRABP1, AC010997.2, RNU6-8, GRID2IP, KRTAP5-5, LRRTM3, SEPTIN7P2, ENSG00000280303, MIR3926-2, BX255925.1, BRME1,
ENSG00000230570, LINC01159, AL353052.2, SEH1L, MINDY3, SLC16A1, BBC3, ZNF3, MCF2L2, EFR3B, SRL, NLRP14, CD79A, C2orf68, MRPL4, RPL10, MTND2P40, FBN1, CSNK1G3, PGRMC1, AC011333.1, NKAIN2, ENSG00000258605, LINC02172, AL121929.1,
SNORD3D, FKBP1B, CEP83, TTC9C, LCDR, MRPL16, ATP1B3, LAT, LIPC-AS1, ENSG00000220256, DENND6B, GLB1L2, TRBV9, KLHL21, NUDT14, SEZ6L2, PIWIL1, AC123912.1, GPX4, ASGR1, ENSG00000282804, IGHV3-66, B3GALT6, CEBPB-AS1, AC010913.1,
CCRL2, AL360270.3, NEFL, ENSG00000259642, AC080188.1, TRIM4, AC008406.3, LIMA1, GCLC, PML, FAM86DP, AC084211.1, LOC730668, APLN, MIR657, ACTR3B, NR3C2, EPB41L1, LINC01074, ATP6V0E1, AC008738.6, ENSG00000272273, MZT2A, KIF5B, OSBPL1A,
CHLSN, AC004852.2, TBC1D9, AC104506.1, SMARCE1, GFY, ENSG00000273066, FAM222A-AS1, RRAGD, ACP5, AMMECR1, GLB1, AC010654.1, KIAA2013P1, NFE2L2, LINC01833, PIK3C3, Z83839.2, LOC100129456, HES4, LINC02766, AC005005.3, ENSG00000228350, PPIL4, MAPKBP1,
PRDM1, SMOX, ENSG00000253225, CTDNEP1, LSM6, SNX4, ENSG00000251322, DPP3, ENSG00000259461, CRKL, ENSG00000204528, NKAIN3, LOC124904411, PPIEL, LMAN1, LINC02724, ALKBH4, OGN, GET1, CELF6, PI4KA, COG7, HSP90AB1, FBXO34, STXBP5-AS1,
SERPING1, ANKH, DAAM1, ENSG00000238266, QSOX1, ENSG00000272410, HIF1AN, HMX1, UNKL, TAF2, MTMR7, CYTH4, YAP1, PBLD, GIHCG, ENSG00000232118, JMJD1C-AS1, ACSM3, ENSG00000202344, LINC03041, ELOVL4, CHPT1, SRM, FGB, HARS2,
TMEM14B, CRTC3-AS1, SYNJ2BP, RN7SL363P, ATOH8, SKIC3, RPL7P44, CDH3, KCTD15, LINC01630, ENSG00000259750, DENND6A-DT, ENSG00000280064, HOXD11, ENSG00000274397, ALOX5AP, NME1, NAGPA, AC008060.2, AC074135.1, AC008569.1, OGFRL1, SRPK2, RALGPS1, MRPL20,
NFAM1, REV3L, PMVK, LOC105377261, ZNF415, ENSG00000283430, AC055811.3, ENSG00000265758, ENSG00000279946, UCP3, IGFBP1, GRPEL1, AC040963.1, MSGN1, ZNF324, ENSG00000205971, OCRL, RNA5SP293, C1orf198, ENSG00000119812, ENSG00000281938, SRRM3, SNORA50C, TMEM53, IGHV3-57,
ENSG00000261227, RN7SL469P, ENSG00000259080, CASP3, DSEL-AS1, ENSG00000255136, DPP9, LHX1, HESX1, CXCL10, AC087588.2, GNLY, RPL14, LTB4R2, TIGAR, SDC4, SCGB3A1, SHANK2, B3GNT2, ENSG00000279362, ACADS, LOC124906194, SYTL4, MT1E, AC126175.2,
SLAMF7, SCAF11, SFRP5, NUCLEOLIN, THOC2, LINC03064, ENSG00000279792, ENSG00000231100, ENSG00000234816, VMA22, CS, ARHGAP5, AC104472.1, ATP6V0D1, ARMC8, CLDN9, ZNF8, TXNRD1-AS1, CEP192, ENSG00000253991, NRIP3-DT, ATP13A3, RN7SKP152, TNFSF12-TNFSF13, HTR1E,
ENSG00000232885, ENSG00000279140, SLC40A1, ENSG00000265453, SEPTIN7P11, ENSG00000274086, CHAF1B, CTCF, AC068196.1, GRIPAP1, PIP4P1, CAB39L, ZNF292, AZGP1P2, AC005256.1, AC132872.2, KCTD18, CIB2, RNU5A-8P, ENSG00000234775, GLOD4, ADPRH, ACVR1C, FRAT1, DSCR10,
CNPPD1, ENSG00000283186, SDCBP2, ONECUT3, NAT1, NR1H3, IGLV3-7, PABIR3, P2RX6, LINC01667, GBE1, CCDC18, AL133346.1, SLC22A23, ZNF649-AS1, ENSG00000235083, ZNF260, GMPR2, CLINT1, IKZF1, SMCR5, NEK2, MRPL20-AS1, DMXL2, METTL5,
LOC107984399, SIKE1, SARNP, SELENOV, ZFR, VMP1, MBL2, SAXO2, ENSG00000280137, SUGCT, ENPP3, Z92544.2, TMEM38B, SRGAP1, SNHG33, IGDCC3, SEPTIN5, ENSG00000267653, FCMR, NES, TMEM209, ICA1L, AC099811.5, ENSG00000259700, ENSG00000267422,
PRKCQ, PCDHA4, AC060809.1, ANAPC2, UTP11, SLC2A14, ENSG00000279250, TRNT1, ENSG00000259709, AC013451.2, CFAP141, DSP, MAEA, VN1R103P, KDM4A, POLE, SLC43A1, FTO, EIF2D, COL17A1, LOC124900270, PAXIP1-DT, ENSG00000281655, AC245014.3, DNAJC16,
MTPAP, LRRC2-AS1, SAR1B, AL021578.1, C14orf39, ENSG00000224043, GIPR, RABGAP1L, RNU6-724P, ATP5PD, ILRUN-AS1, AK8, MRPL47, AL161640.1, LITAF, POLR2M, PPL, PLD3, ENSG00000253698, CALCP, ENSG00000227706, IDE, P2RY14, PGK1, ATP6AP1,
NRF1, ZFP62, ZNF728, ENSG00000271741, INTS9, GALNT9, EFNB1, ZNF839, SCARF2, HILPDA-AS1, TPBG, RNU6-563P, KMT5A, CCDC33, GGNBP2, ENSG00000282728, GIRGL, ALDH3B1, ENSG00000223721, RPSAP1, DAPP1, DCUN1D3, SEMA6B, OVAAL, NHLRC4,
PGC, ENSG00000283411, C17orf107, GSG1L2, ENSG00000279361, ENSG00000239881, SVIP, TRIM2, PCDHB2, TIFA, GIMAP4, WDR87BP, TSPAN6, ZSCAN29, ENSG00000251011, SHISA9, CALN1, RNU6-90P, FAM13A, TMEM151A, PRPF38B, KIF6, RNU6-653P, SNHG28, ARRDC2,
NDC80, SYNCRIP, AL445309.1, EIF3J-DT, OVGP1, CD40, HNRNPC, MED18, CPOX, RNU6-418P, SSR4P1, ENSG00000225971, VWA5A, ENSG00000274740, CFAP68, IQUB, CAPN5, AL136038.2, PNMA8A, PTDSS1, ZBTB3, AL445237.1, ENSG00000237836, BLZF1, GOLGA7B-DT,
PSKH2, ASB7, ENSG00000274717, CFAP126, RPS15AP1, NDUFV3, SLC14A1, ACTMAP, PDCD5, ENSG00000271086, RPL9P24, AGAP1, SHROOM2, LINC02980, ZNF280A, ZBTB4, CSK, ARX, TMEM243, TPD52L1, C3orf85, SNORD37, MIR106AHG, UBE2D2, NSMCE3,
LMX1B-DT, ENSG00000265574, GOT1-DT, DDR1, ENSG00000255513, AC007403.1, ZBTB20-AS4, XRCC1, ZNF222, CLEC7A, MTMR9LP, ARMCX3, TRIT1, AL451127.1, PDLIM3, ENSG00000282995, NINJ2, ALX4, SLC27A6, EPS8L2, MMP17, NR2C1, MAGOH-DT, AC005225.2, GALNT14,
RN7SL181P, AC112721.2, HHIP, GALM, NVL, AC078846.1, TPI1, PHF1, POLM, NR2C2AP, ENSG00000279431, FAM86B3P, CHRM2, CCNL2, AL049794.2, ERBIN, CYP19A1, PLAC8, RAB3GAP2, ENSG00000267475, HAND2-AS1, STK32A, SUZ12, AL160286.3, AC009093.2,
ENSG00000272834, USP27X, BIK, ATRAID, ZNF573, SPATA6L, ZXDB, ZC3H12D, AC099066.1, GRAMD1B, WDPCP, ZNF79, MCTP2, GALNT8, TMEM238L, FUT6, TMEM260, FBXW8, DEFB121, AC114812.2, MIR4258, DHRS3, KIFC3, RNU6-1228P, ATP13A4,
ZNF736, LINC02028, TSNAX-DISC1, HAUS7, AC100836.1, LTBP4, ZFP36L1, TJAP1, CHRNA5, ZNF586, WHRN, RNF6, ENSG00000279959, KMT2B, INTS6, VAT1L, MEIS3, CT45A1, FZD5, WDR25, BATF2, AL008718.2, ENSG00000224497, ELAPOR2, TBC1D23,
DPEP2NB, ABL2, SCARA3, ENSG00000277830, ENSG00000237438, ENSG00000279584, AC079070.1, AL035658.1, LGR4-AS1, SEC24A, ZNF286B, ENSG00000269026, CABP7, ASTE1, SLC1A7, EGLN2, CEP85, CHCHD2, LINC01470, FXYD6-AS1, ENSG00000260669, ENSG00000248693, LOC124909425, UBA6, CBLN2,
BLOC1S5-TXNDC5, DCTN4, ACAA2, LINC01886, BMPER, ENSG00000259522, PRPF39, PMF1, EI24, R3HDM2-DT, AL035427.1, PTK2B, ENSG00000237331, NRSN2, SERPINB9, ENSG00000244036, GTSE1-DT, BCL3, AL355001.2, ENSG00000272994, AC005828.3, ENSG00000235586, MYLK2, RPL37, SLC25A6P6,
KBTBD4, BRD3, AC090826.2, BAP1, TBC1D9B, ENSG00000227307, RPRD1B, CKS1B, ZNF467, SLITRK4, ENSG00000259854, ABHD17C, CELF4, KBTBD6-DT, ETFRF1, LRRN1, IL17D, BTBD9, XRCC2, SPDYC, CHCHD1, RAB3D, GNA14-AS1, NRROS, IDI1,
SCLT1, ZNF542P, ST8SIA2, POU6F1, H2BC15, TNFSF4, ENSG00000280003, AC023300.1, ENSG00000259347, UHRF1, HIVEP2, THRAP3, RIPOR2, KLHDC7A, ENSG00000236008, ZNF76, TRIDDENT, SLC29A1, EXOSC7, STUB1, AP001596.1, ENSG00000242387, ENSG00000265008, ENSG00000253126, TVP23C,
TOE1, AC124861.1, LOC100859919, CCDC91, RNA5SP392, FAM221B, ZAP70, LCA5, GIN1, ENSG00000260081, XKR5, ENSG00000263934, VMO1, SNORD21, RNA5SP107, COL3A1, GDPD5, ERLIN2, RNF227, SEPTIN7P9, RSRC2, ALKBH3-AS1, ZSCAN22, MCF2, LINC00706,
ENSG00000226025, AC008878.4, H1-9P, LINC01098, FMN1, MGME1, MFGE8, AC079414.3, LRRC45, FLNA, RPS12P2, TUBA1A, ENSG00000267426, PDZK1, COPS2, KHDC4, FBN3, EPHA5-AS1, SLC32A1, ENSG00000273259, ENSG00000268804, ZSCAN21, MYO5B, NOP58, MAX,
ADAM22, PER2, MID1, RNU6-299P, SPATC1L, ZBTB21, ENSG00000198211, ENSG00000256950, AC245140.2, THUMPD2, AC005632.3, RHOG, ENSG00000228933, HDAC2, IGFL3, SYTL1, ENSG00000235052, ENSG00000270243, RNU4-18P, Z97205.2, UNC119, RNA5SP409, TPK1, ENSG00000279908, MLLT11,
DCBLD2, C2CD2, AFG1L, MPG, AEBP2, DNAJB14, MTMR11, LOC105371574, IDH1-AS1, ARRDC3, AC254633.1, SLC16A4, ENKUR, LOC124902629, ZFP69B, UBXN8, DENND5B, PDCD11, ENSG00000267059, UBE2M, GAS1, HDGF, ZNF212, ENSG00000204434, ENSG00000203414,
ENSG00000258668, MKRN1, CYBC1, ING5, LINC02774, IGLV4-69, ZNF613, STX2, C1orf87, PAGE2B, AC008149.1, TEKTIP1, GABRP, DDX25, SLTM, SNORD70, KIF20B, IYD, PRANCR, ENSG00000259477, ASAH1, ENSG00000270977, SCAMP3, LOC124904546, AL449266.1,
SDCCAG8, ENSG00000279491, PHLPP2, ANKS4B, AGPS-DT, AC096992.2, GAP43, GTF2F2P2, SCGB2A1, MYRFL, LOC124902727, TRAV6, AC015795.1, FAM89A, CCDC47, GPN1, SPR, ENSG00000239941, BFAR, PNMT, STX7, TMEM11, CCDC138, PAFAH2, GYG2,
MIR6720, SCGB1D2, ENSG00000280649, PHF7, AC135050.4, NFE4, LOC101927769, GDPD3, GTPBP1, STXBP2, ENSG00000235035, ZNF277, TCERG1L, GRHPR, LINC01392, COA5, BRIX1, ZNF146, HTR7P1, ENSG00000249679, NR2C2, PHKG2, AL732437.1, NFYA, TMEM234,
MIR4676, IQSEC3, PDIA6, ENSG00000253269, SNORA70, C22orf39, SPATA7, RPLP1, A3GALT2, ZNF282, PPARGC1B, NWD2, TTC8, ENSG00000279610, WDR41, KIFC2, CLEC1A, ENSG00000248861, DNAJC27-AS1, AC008154.2, ENSG00000271402, AC009509.2, ENSG00000271938, ENSG00000256837, NEK8,
SPTY2D1, P3H3, AL445248.1, LINC00343, AHSG, RPL32P3, KCNMA1, WDFY3-AS2, LOC101927708, ARRB1, EVX1, BRIP1, MIR645, LINC01508, GTF2I, LINC02955, SLC38A10, ENSG00000256803, AL390816.1, CIDECP1, PRDM12, LINC02159, LOC101929657, AC023128.1, AC006449.2,
EMBP1, LINC01707, SCRT1, ENSG00000226314, ENSG00000279590, SEC23IP, KRT75, AC100778.2, RACK1, MRGPRF, ENSG00000270562, AKR1C2, MON1A, ENSG00000225275, OLR1, TMEM171, EIF2B2, ENSG00000254481, TRAF6, ZNF358, MTSS2, SLC38A6, CHMP2A, AL360268.1, SRSF2,
KANK1, SMURF2, TMEM132B, PF4, MIR6815, ZNF623, HMGCL, GCAWKR, GAK, PROX1-AS1, RPP40, LMBR1, RNH1, YARS1, ENSG00000217135, BLOC1S5, AF111169.3, SLC7A5P1, ENSG00000253930, AC012313.9, LOC105373223, AL035071.2, DENND4C, SLC16A2, MTNR1B
